microRNA set: mitotic cell cycle
Species: Mus musculus
Database: miEAA, miRPathDB GO Biological process mature

microRNAs (5):
- mmu-miR-450a-5p
- mmu-miR-3078-5p
- mmu-miR-142a-5p
- mmu-miR-713
- mmu-miR-1932
